Kinase: MAPK3 (mitogen-activated protein kinase 3)
Species: Homo sapiens
Database: KEA3, PhosD.All library
Content: substrates predicted by PhosD

Predicted substrates (2311):
ABI1, ABI2, ABI3, ABL1, ABL2, ABLIM1, ABLIM2, ABR, ABTB1, ACACA, ACIN1, ACLY, ACTN1, ACTN4, ACVR1, ACVR1B, ADAM10, ADAM15, ADAM17, ADAM22, ADAP1, AFDN, AGAP2, AGER, AGTPBP1,
AHNAK, AHR, AHRR, AIP, AIRE, AJUBA, AKAP1, AKAP13, AKAP8, AKT1, AKT2, AKT3, ALCAM, ALK, ALS2, ALX1, ALYREF, AMBRA1, AMFR, ANAPC2, ANAPC5, ANAPC7, ANK2, ANK3, ANKEF1,
ANKRD13A, ANKRD13B, ANKRD2, ANKRD28, ANKRD6, ANKS1A, ANKS1B, ANKZF1, ANOS1, ANTXR1, ANTXR2, AP1B1, AP1G1, AP1G2, AP2A1, AP2A2, AP2B1, AP3B1, AP3D1, APAF1, APBA3, APBB1, APBB2, APBB3, APC,
APMAP, APPBP2, APPL1, APTX, AR, ARAF, ARF1, ARF4, ARF6, ARFGEF1, ARFGEF2, ARFRP1, ARHGAP15, ARHGAP21, ARHGAP27, ARHGAP29, ARHGAP32, ARHGAP33, ARHGDIA, ARHGDIB, ARHGDIG, ARHGEF1, ARHGEF11, ARHGEF15, ARHGEF17,
ARHGEF19, ARHGEF2, ARHGEF25, ARHGEF4, ARHGEF5, ARHGEF6, ARHGEF7, ARID1A, ARID1B, ARIH2, ARL1, ARL3, ARL4D, ARL5B, ARMC8, ARNT, ARNT2, ARPC1A, ARR3, ARRB1, ARRB2, ARRDC1, ASAP1, ASAP2, ASB2,
ASB4, ASPH, ATAD2, ATF1, ATF2, ATF3, ATF4, ATF6, ATF6B, ATF7, ATF7IP, ATIC, ATM, ATOH8, ATP6V1H, ATR, ATRNL1, ATXN10, AURKA, AURKB, AXIN1, AXIN2, AXL, AZGP1, BACH1,
BACH2, BAG3, BAIAP2, BAIAP2L1, BARD1, BARX1, BATF, BATF3, BAZ1A, BAZ1B, BBS1, BBS2, BBS4, BCAR1, BCAR3, BCKDK, BCL10, BCL11A, BCL11B, BCL2L11, BCL3, BCL6, BCL6B, BCOR, BCR,
BHLHA15, BHLHE41, BIN1, BIRC2, BIRC3, BIRC6, BIRC7, BIRC8, BLK, BLNK, BMAL1, BMI1, BMP1, BMPR1A, BMPR2, BMX, BOP1, BPTF, BRAF, BRAP, BRCA1, BRD1, BRD2, BRD3, BRD4,
BRD7, BRD8, BRDT, BSG, BTBD2, BTC, BTG1, BTG2, BTK, BTRC, BUB3, BZW1, BZW2, CABIN1, CABP1, CACUL1, CACYBP, CAD, CALR, CALU, CAMK1D, CAMK2A, CAMK2B, CAMK2D, CAMK2G,
CAMK4, CAND1, CANX, CAPN1, CAPN2, CAPNS1, CAPNS2, CARD11, CARD8, CASK, CASP1, CASP10, CASP14, CASP2, CASP3, CASP4, CASP6, CASP7, CASP8, CASP8AP2, CASP9, CBL, CBLB, CBLC, CBLL1,
CCAR1, CD1D, CD2, CD28, CD2AP, CD3D, CD3E, CD3G, CD4, CD48, CD79A, CD79B, CD8A, CDC14B, CDC16, CDC20, CDC23, CDC25A, CDC25B, CDC27, CDC40, CDC42, CDC42BPB, CDC42BPG, CDC5L,
CDC6, CDC7, CDK1, CDK11B, CDK12, CDK13, CDK15, CDK19, CDK2, CDK20, CDK3, CDK4, CDK5, CDK6, CDK7, CDK8, CDK9, CDKN2A, CDKN2B, CDKN2C, CDX1, CDX2, CEACAM1, CEBPA, CEBPB,
CEBPD, CEBPE, CEBPG, CEBPZ, CENPB, CEP120, CETN2, CFLAR, CHAF1B, CHD3, CHD4, CHD5, CHEK1, CHEK2, CHERP, CHFR, CHN1, CHN2, CHUK, CIAO1, CIITA, CILK1, CIP2A, CIRBP, CISH,
CIT, CKAP5, CLASP2, CLCA1, CLCA2, CLIP3, CLK3, CLOCK, CLTC, CLTCL1, CNKSR1, CNKSR2, CNOT9, CNTFR, CNTN2, CNTNAP1, COP1, COPA, COPB1, COPS2, COPS3, COPS4, CORO1A, CORO7, CPEB3,
CPEB4, CPNE7, CPNE8, CPS1, CPSF6, CPSF7, CRADD, CRB2, CREB1, CREB3L1, CREB3L2, CREB3L4, CREB5, CREBBP, CREBZF, CRELD2, CREM, CRIP2, CRK, CRKL, CRMP1, CRP, CRX, CRYAB, CSE1L,
CSF2RB, CSK, CSNK1A1, CSNK1D, CSNK1E, CSNK2A1, CSNK2A2, CSNK2A3, CSRP1, CSTF1, CSTF2, CSTF3, CTCF, CTCFL, CTNNB1, CTNNBL1, CTNND1, CTNND2, CTPS1, CTPS2, CTR9, CTTN, CTTNBP2, CUL1, CUL2,
CUL3, CUL4A, CUL4B, CUL5, CUL7, CUL9, CUX1, CXADR, CXXC1, CYB5R3, CYBB, CYTH2, CYTH3, DAB2, DAB2IP, DAPK1, DAPK3, DAPP1, DAXX, DCAF1, DCAF6, DCAF7, DCC, DDB1, DDB2,
DDIT3, DDR1, DEDD, DEDD2, DEF6, DEK, DEPTOR, DGKA, DGKE, DGKG, DGKH, DGKZ, DHX34, DIAPH1, DIAPH3, DIDO1, DIRAS3, DKC1, DLG1, DLG3, DLX1, DMD, DMPK, DMTF1, DNAAF5,
DNAJC13, DNAJC7, DNM1, DNM2, DNMT3A, DNMT3B, DNMT3L, DOCK1, DOCK2, DOCK4, DOCK8, DOCK9, DOK1, DOK2, DOK3, DOK4, DOK5, DOK6, DPYSL2, DPYSL3, DRG1, DST, DTX3L, DUSP10, DUSP16,
DUSP22, DUSP26, DUSP3, DUSP5, DUSP6, DUSP7, DUSP8, DUSP9, DVL1, DVL2, DYNC1I1, DYRK1A, DYRK1B, DYSF, E2F1, E2F2, E2F3, E2F4, E2F5, E2F8, EBF1, EBI3, ECT2, EDF1, EED,
EEF2, EEF2K, EFCAB6, EFEMP1, EFEMP2, EFTUD2, EGF, EGFR, EGR1, EHMT1, EHMT2, EIF2AK2, EIF2AK3, EIF2AK4, EIF2B5, EIF3A, EIF3B, EIF3C, EIF3E, EIF3I, EIF3L, EIF4B, EIF4G1, EIF4G2, EIF4G3,
EIF5B, EIPR1, ELAVL1, ELAVL2, ELAVL3, ELAVL4, ELF1, ELF2, ELF4, ELK1, ELK3, ELK4, ELMO1, ELOA, ELOC, ELP1, ELP2, EMX1, ENAH, ENOX2, EP300, EP400, EPAS1, EPB41, EPB41L2,
EPB41L3, EPB41L5, EPHA2, EPHA3, EPHA5, EPHB1, EPHB2, EPM2A, EPOR, EPS15, EPS8, EPS8L1, EPS8L2, EPS8L3, ERAL1, ERBB2, ERBB3, ERBB4, ERBIN, ERG, ESR1, ESR2, ESRRA, ESRRB, ESRRG,
ESYT1, ETS1, ETS2, ETV5, ETV6, EVL, EWSR1, EXOC2, EXOC7, EXOC8, EXOSC5, EXOSC7, EXOSC8, EZH2, EZR, FADD, FAS, FAT1, FBLN1, FBN2, FBN3, FBXO11, FBXO21, FBXO25, FBXO3,
FBXO30, FBXO34, FBXO4, FBXO42, FBXO45, FBXO6, FBXO9, FBXW11, FBXW2, FBXW5, FBXW7, FBXW8, FCGR2B, FCGR3A, FEM1C, FER, FERD3L, FES, FGD1, FGFR1, FGFR2, FGFR3, FGFR4, FGR, FHL1,
FHL2, FHL3, FHL5, FHOD1, FICD, FIS1, FKBP14, FKBP4, FKBP5, FKBP7, FKBP8, FKBPL, FLG2, FLI1, FLNA, FLNB, FLNC, FLT1, FMNL1, FMR1, FN1, FOS, FOSB, FOSL1, FOXA1,
FOXD3, FOXG1, FOXH1, FOXO1, FOXO3, FOXO4, FOXP2, FRK, FRS2, FUBP1, FUBP3, FUS, FXR2, FYN, G3BP1, G3BP2, GAB1, GAB2, GABPA, GABPB1, GAK, GART, GAS7, GATA1, GATA2,
GATA3, GATA4, GATA6, GATAD2B, GCN1, GEMIN5, GFI1, GFM2, GHR, GIPC1, GIT1, GIT2, GJA1, GJA3, GJA5, GLI1, GLI3, GLIS2, GLS, GNB1, GNB2, GNB4, GORASP2, GPATCH8, GPKOW,
GPRASP2, GPS1, GRAP, GRAP2, GRB10, GRB14, GRB2, GRB7, GRIP1, GRK2, GRK3, GRK5, GRWD1, GSK3A, GSK3B, GTF2E1, GTF2E2, GTF2F1, GTF2F2, GTF2H1, GTF2H2, GTF3C2, GTF3C3, GTPBP3, GTPBP4,
H1-0, H1-1, H1-10, H1-2, H1-3, H1-5, H1-6, HACD3, HACE1, HAND1, HAND2, HAVCR2, HBP1, HCFC1, HCFC2, HCK, HCLS1, HDAC1, HDAC10, HDAC11, HDAC2, HDAC3, HDAC4, HDAC5, HDAC6,
HDAC7, HDAC8, HDAC9, HDLBP, HEATR3, HECW1, HECW2, HELZ2, HERC1, HERC2, HES1, HES6, HGS, HHEX, HIC1, HIF1A, HINFP, HIP1, HIPK1, HIPK2, HIPK3, HIPK4, HIRA, HIVEP3, HLA-A,
HLA-B, HLA-C, HLF, HLTF, HMG20A, HMGB1, HMGB2, HNF1A, HNF1B, HNF4A, HNF4G, HNRNPA0, HNRNPA1, HNRNPA1L2, HNRNPA2B1, HNRNPA3, HNRNPAB, HNRNPC, HNRNPD, HNRNPF, HNRNPH1, HNRNPK, HNRNPL, HNRNPM, HNRNPR,
HNRNPU, HNRNPUL1, HOMER3, HOXA1, HOXA10, HOXA11, HOXA13, HOXA5, HOXA9, HOXB1, HOXB13, HOXB2, HOXB3, HOXB4, HOXB6, HOXB7, HOXB9, HOXC10, HOXC11, HOXC8, HOXD10, HOXD12, HOXD13, HOXD4, HPCA,
HPCAL1, HRAS, HRNR, HSF1, HSF2, HSF4, HSH2D, HSP90AA1, HSP90AB1, HSP90B1, HSPB1, HSPB2, HSPB3, HSPB6, HSPB7, HSPB8, HSPBP1, HSPG2, HTATSF1, HTRA2, HTT, HUWE1, ICAM1, ID4, IFI16,
IFNAR1, IFNAR2, IFNGR1, IFNGR2, IGF1R, IGF2BP1, IGF2BP2, IGF2BP3, IGFBP3, IGFBP4, IGSF21, IGSF8, IKBKB, IKBKE, IL16, IL1RAP, IL22RA1, IL23R, IL27RA, IL2RB, IL2RG, IL3RA, IL4R, IL6R, IL6ST,
IL7R, ILK, ING1, ING2, ING4, ING5, INPP5D, INPPL1, INSR, INTS6, INVS, IPO11, IPO13, IPO4, IPO5, IPO7, IPO8, IPO9, IQGAP1, IQGAP2, IQGAP3, IRAK1, IRAK2, IRF1, IRF2,
IRF3, IRF4, IRF5, IRF7, IRF8, IRF9, IRS1, IRS2, IRS4, ISL1, ITCH, ITGA2, ITGB1, ITGB2, ITGB3, ITGB4, ITGB5, ITIH2, ITK, ITPK1, ITSN1, ITSN2, IVNS1ABP, JAG1, JAK1,
JAK2, JAK3, JDP2, JMY, JUN, JUNB, JUND, JUP, KALRN, KANK1, KANK2, KAT2A, KAT2B, KAT6A, KAT6B, KAT7, KCNA2, KCND2, KCND3, KCNH2, KCNIP3, KCNJ10, KCNJ15, KCNJ2, KCNJ4,
KCTD3, KCTD9, KDM1A, KDM2A, KDM4A, KDM4B, KDM5A, KDM5B, KDM6A, KDM6B, KDR, KEAP1, KHDRBS1, KHDRBS2, KHDRBS3, KHSRP, KIAA0319, KIF13B, KIF1A, KIFAP3, KIR2DL3, KIT, KLF1, KLF13, KLF2,
KLF4, KLF5, KLF6, KLF8, KLF9, KLHL20, KMT2A, KMT2B, KMT2C, KMT2D, KMT2E, KPNA1, KPNA2, KPNA3, KPNA4, KPNA6, KPNB1, KRAS, KRIT1, KRR1, KSR1, KSR2, L1CAM, L3MBTL1, L3MBTL3,
LAMA4, LAMA5, LARP7, LATS1, LATS2, LCK, LCOR, LCP2, LDLR, LEF1, LEMD3, LEPR, LGALS1, LGALS3, LGALS3BP, LGALS7, LGALS8, LHX9, LILRA3, LIMA1, LIMK1, LINGO1, LMO4, LMO7, LMX1A,
LMX1B, LPXN, LRIG1, LRP1, LRP1B, LRP4, LRP6, LRPPRC, LRRK1, LRRK2, LRSAM1, LTBP3, LTBP4, LTK, LTN1, LYL1, LYN, LZTR1, MACF1, MAFB, MAFF, MAFG, MAFK, MAGEA11, MAGEA12,
MAGEA2, MAGEA3, MAGEA6, MAGEB18, MAGEB2, MAGEC2, MAGED1, MAGED2, MAGEE1, MAGI1, MAGI2, MAK, MALT1, MAP2K1, MAP2K2, MAP2K3, MAP2K4, MAP2K5, MAP2K7, MAP3K1, MAP3K10, MAP3K11, MAP3K12, MAP3K13, MAP3K14,
MAP3K2, MAP3K20, MAP3K3, MAP3K4, MAP3K5, MAP3K7, MAP4K1, MAPK1, MAPK10, MAPK11, MAPK13, MAPK14, MAPK15, MAPK3, MAPK4, MAPK6, MAPK7, MAPK8, MAPK8IP1, MAPK8IP2, MAPK8IP3, MAPK9, MAPKAPK2, MAPKAPK3, MAPKAPK5,
MAPKBP1, MARK2, MARK3, MARK4, MAST1, MATK, MATR3, MAX, MAZ, MCF2L, MCM3AP, MCRS1, MDC1, MDM4, MDN1, MECOM, MED1, MED16, MEGF10, MEGF6, MEIS1, MEIS2, MET, METAP2, MEX3B,
MEX3D, MGA, MICAL1, MID1, MIDEAS, MIER1, MINK1, MIS18BP1, MITF, MKI67, MKNK1, MKNK2, MKRN1, MLH1, MLH3, MLST8, MLX, MMS19, MNAT1, MNMIP1, MNT, MON2, MORC4, MPDZ, MPP1,
MPRIP, MPZ, MRAS, MRPL23, MRPS5, MRPS9, MRTFA, MRTFB, MSC, MSL2, MSN, MSX1, MSX2, MTA1, MTA2, MTA3, MTF1, MTF2, MTHFSD, MTMR4, MTOR, MTSS1, MUL1, MVK, MXD1,
MYB, MYBBP1A, MYBL1, MYBL2, MYC, MYCBP2, MYCL, MYCN, MYD88, MYF6, MYH9, MYL12A, MYL12B, MYL3, MYL6, MYL6B, MYL9, MYLK, MYLK2, MYO18A, MYO1E, MYO1F, MYOCD, MYOD1, MYOF,
MYOG, NAA16, NAA25, NACC1, NAIP, NASP, NBEAL2, NBN, NBR1, NCAM1, NCAM2, NCAPG2, NCBP1, NCF2, NCK1, NCK2, NCKIPSD, NCOA1, NCOA2, NCOA3, NCOR1, NCOR2, NCS1, NDN, NEB,
NEDD1, NEDD4, NEDD4L, NEDD9, NEK1, NEK3, NEK6, NELFE, NEUROG1, NF1, NF2, NFATC1, NFATC2, NFATC3, NFATC4, NFE2, NFE2L1, NFE2L2, NFIA, NFKB1, NFKB2, NFKBIA, NFKBIB, NFKBIE, NFKBIZ,
NFX1, NGEF, NGFR, NHERF1, NIN, NINL, NKRF, NKX2-1, NKX2-5, NKX3-1, NKX3-2, NLE1, NLK, NLRC4, NLRP1, NLRP10, NMI, NOC2L, NOD1, NOL3, NOLC1, NOMO1, NOMO2, NONO, NOS1AP,
NOS2, NOS3, NOSTRIN, NOTCH1, NOTCH2, NOTCH3, NOTCH4, NOX1, NOXA1, NOXO1, NPAS2, NPAT, NPHS1, NPLOC4, NR0B1, NR0B2, NR1H2, NR1H3, NR1H4, NR1I2, NR1I3, NR2C1, NR2C2, NR2E1, NR2E3,
NR2F1, NR2F2, NR2F6, NR3C1, NR3C2, NR4A1, NR4A2, NR4A3, NR5A1, NR5A2, NR6A1, NRAS, NRBP1, NRG1, NSD1, NSD2, NSMCE3, NTNG2, NTRK1, NTRK2, NTRK3, NUAK1, NUAK2, NUCB1, NUCB2,
NUCLEOLIN, NUDCD2, NUDCD3, NUFIP1, NUMB, NUMBL, NUP153, NUP214, NUP50, NXF1, NXF2, OBSL1, OGT, OLIG1, ONECUT1, OPHN1, OSBP, OSBPL1A, OTX2, OXSR1, P4HA1, PA2G4, PABPC1, PABPC4, PACSIN1,
PAFAH1B1, PAICS, PAK1, PAK2, PAK3, PAK4, PAK5, PAK6, PAM, PAN2, PAPPA, PAPPA2, PARD3, PARD3B, PARD6A, PARD6B, PARD6G, PARP10, PARP4, PASK, PATZ1, PAX2, PAX3, PAX5, PAX6,
PBK, PBX1, PCBP1, PCBP2, PCBP3, PCGF2, PCIF1, PDCD4, PDCD6, PDE4B, PDE4D, PDGFRA, PDGFRB, PDK1, PDK3, PDLIM1, PDLIM7, PDPK1, PDX1, PEA15, PECAM1, PER2, PER3, PEX5L, PGR,
PHC2, PHF1, PHF20, PHF3, PHF8, PHIP, PHKG2, PHLDA1, PHLDA3, PHLPP1, PHOX2A, PI4KA, PIAS1, PIAS2, PIAS3, PIAS4, PICK1, PIK3C2A, PIK3C2B, PIK3C3, PIK3CA, PIK3CB, PIK3CG, PIK3R1, PIK3R2,
PIK3R3, PIKFYVE, PIM1, PIM2, PIN1, PKMYT1, PKN1, PKN2, PKNOX2, PKP2, PLA2G4A, PLA2G4B, PLAA, PLAGL1, PLAT, PLCB1, PLCB2, PLCG1, PLCG2, PLCH1, PLD1, PLD2, PLEKHG2, PLEKHJ1, PLK1,
PLK3, PLXNB1, PML, PMS1, PNKP, POGZ, POLR1A, POLR2A, POLR2L, POLR3A, PON2, POR, POTEE, POU1F1, POU2F1, POU2F2, POU2F3, POU4F2, POU5F1, PPARA, PPARD, PPARG, PPARGC1A, PPFIBP1, PPID,
PPP1R12A, PPP1R12B, PPP1R12C, PPP1R13L, PPP1R9B, PPP2R1A, PPP2R1B, PPP2R2A, PPP2R2B, PPP2R3A, PPP2R5C, PPP2R5D, PPP2R5E, PPP3R1, PPP4R3B, PPP5C, PQBP1, PRAM1, PRDM16, PRDM2, PREX1, PREX2, PRKAA1, PRKAA2, PRKACA,
PRKCA, PRKCB, PRKCD, PRKCE, PRKCG, PRKCH, PRKCI, PRKCQ, PRKCSH, PRKCZ, PRKD1, PRKD2, PRKD3, PRKDC, PRKG1, PRMT2, PRMT3, PROX1, PRP4K, PRPF19, PRPF4, PRPF40A, PRPF6, PSG2, PSG9,
PSMC3IP, PSMD1, PSMD10, PSMD11, PSMD12, PSMD2, PSMD3, PSMD4, PSMD6, PSMD9, PSPC1, PSTPIP1, PTBP1, PTEN, PTGES3, PTGS2, PTK2, PTK2B, PTK6, PTP4A3, PTPN1, PTPN11, PTPN12, PTPN14, PTPN18,
PTPN2, PTPN21, PTPN22, PTPN23, PTPN3, PTPN5, PTPN6, PTPN7, PTPRB, PTPRE, PTPRF, PTPRG, PTPRJ, PTPRK, PTPRM, PTPRN, PTPRN2, PTPRO, PTPRR, PTPRS, PTPRT, PTPRU, PTPRZ1, PUF60, PXN,
PYCARD, PYGO2, QKI, RAB11A, RAB11B, RAB11FIP5, RAB13, RAB14, RAB15, RAB1A, RAB25, RAB2A, RAB2B, RAB34, RAB37, RAB38, RAB3A, RAB3B, RAB4A, RAB5A, RAB5C, RAB7A, RAB8B, RAB9A, RABGAP1,
RAC1, RAC2, RAC3, RACK1, RAD18, RADIL, RAE1, RAF1, RAI1, RALA, RALGAPA1, RALGDS, RALY, RALYL, RAN, RANBP1, RANBP2, RANBP3, RANBP6, RANBP9, RANGAP1, RAP1A, RAP1B, RAP1GAP, RAP1GDS1,
RAP2A, RAPH1, RARA, RARB, RARG, RASA1, RASD2, RASGRF1, RASL12, RASSF1, RASSF2, RAVER1, RAVER2, RBAK, RBBP4, RBBP5, RBBP6, RBBP7, RBCK1, RBFOX2, RBM10, RBM14, RBM15, RBM17, RBM23,
RBM28, RBM3, RBM39, RBM4, RBM41, RBM42, RBM6, RBM7, RBMX, RBMY1F, RBPJ, RBPMS, RBX1, RCHY1, RCN1, RCN2, RCN3, RCOR1, RCVRN, RDX, REL, RELA, RELB, REPS1, REPS2,
REST, RET, RFFL, RFWD3, RFX1, RFX3, RFX4, RFX5, RFXANK, RGL2, RGS12, RGS22, RGS3, RGS4, RGS7, RHEB, RHEBL1, RHOA, RHOC, RHOG, RHOJ, RHOQ, RHOU, RHOXF2, RICTOR,
RIF1, RIMS1, RIN1, RIN2, RING1, RIOK1, RIOK2, RIOK3, RIPK1, RIPK2, RIPK3, RIT1, RLIM, RMND5B, RNASEL, RNF11, RNF111, RNF114, RNF115, RNF123, RNF125, RNF126, RNF128, RNF139, RNF14,
RNF144A, RNF149, RNF183, RNF19A, RNF2, RNF20, RNF213, RNF31, RNF34, RNF39, RNF40, RNF5, RNF6, RNF7, RNF8, RNPC3, ROBO2, ROBO4, ROCK1, ROR1, RORA, ROS1, RPA2, RPAP3, RPGRIP1,
RPL23A, RPS16, RPS2, RPS24, RPS3, RPS6KA1, RPS6KA2, RPS6KA3, RPS6KA4, RPS6KA5, RPS6KA6, RPS6KB1, RPS6KB2, RPS6KC1, RPTOR, RRAS, RRAS2, RREB1, RRP12, RSF1, RSPH14, RTKN, RUFY1, RUFY2, RUNX1,
RUNX2, RUNX3, RUSC2, RXRA, RXRB, RXRG, RYBP, RYK, RYR2, S100A1, S100A10, S100A11, S100A2, S100A4, S100A6, S100A7, S100A8, S100A9, S100B, SAAL1, SAFB, SAFB2, SAG, SAMHD1, SARNP,
SART3, SASH3, SATB1, SAV1, SBF2, SCAF11, SCAP, SCMH1, SCML2, SCRIB, SCX, SCYL1, SCYL2, SEC13, SEC62, SEL1L, SELE, SELENBP1, SEMA6A, SETD1A, SETD1B, SETD2, SF1, SF3A2, SF3A3,
SF3B1, SF3B2, SF3B3, SF3B4, SF3B6, SFPQ, SGK1, SGK3, SGSM3, SH2B1, SH2B2, SH2B3, SH2D1A, SH2D1B, SH2D2A, SH2D3A, SH2D3C, SH2D4A, SH3BP2, SH3D19, SH3GL1, SH3GL2, SH3GL3, SH3KBP1, SH3PXD2A,
SH3RF1, SH3RF2, SH3RF3, SHANK1, SHANK2, SHB, SHC1, SHC2, SHC3, SHC4, SHE, SHPRH, SIK2, SKAP1, SKP1, SKP2, SLA, SLA2, SLC25A12, SLC25A13, SLMAP, SLX4, SMAD1, SMAD2, SMAD3,
SMAD4, SMAD5, SMAD6, SMAD7, SMAD9, SMARCA1, SMARCA2, SMARCA4, SMARCA5, SMARCC1, SMARCC2, SMARCE1, SMURF1, SMURF2, SMYD2, SNAI1, SNAI2, SNAP25, SNCAIP, SNIP1, SNRNP40, SNRNP70, SNRPA, SNX9, SOCS1,
SOCS2, SOCS6, SOCS7, SORBS1, SORBS2, SORBS3, SOS1, SOS2, SOX10, SOX12, SOX2, SOX4, SOX5, SOX8, SOX9, SP1, SP100, SP110, SP2, SP3, SP4, SPAG9, SPARCL1, SPDEF, SPI1,
SPIB, SPOP, SPSB4, SPTA1, SPTAN1, SPTBN1, SPTBN4, SQSTM1, SRC, SREBF1, SREBF2, SREK1, SRGAP2, SRI, SRP68, SRP72, SRPK1, SRPK2, SRSF1, SRSF11, SRSF2, SRSF3, SRSF5, SRSF6, SRSF7,
SSB, SSBP2, SSBP3, SSRP1, ST13, STAB2, STAG1, STAM, STAM2, STAP1, STAP2, STAT1, STAT2, STAT3, STAT4, STAT5A, STAT5B, STAT6, STIP1, STK11, STK16, STK24, STK26, STK3, STK35,
STK36, STK38, STK38L, STK4, STRAP, STRN, STUB1, STX5, STXBP5, STYK1, SUPT6H, SUZ12, SYK, SYMPK, SYN1, SYNCRIP, SYNJ2, SYNJ2BP, SYT1, SYVN1, TAB2, TADA2B, TAF1, TAF15, TAF1C,
TAF2, TAF3, TAF5, TAF5L, TAL1, TAOK2, TARDBP, TBC1D1, TBC1D4, TBK1, TBL1X, TBL1XR1, TBL2, TBP, TBX2, TBX21, TCERG1, TCF12, TCF20, TCF21, TCF25, TCF3, TCF4, TCOF1, TEC,
TEK, TENM3, TEP1, TERF1, TERF2IP, TEX11, TFAP4, TFCP2, TFDP1, TFDP2, TFE3, TFEB, TFEC, TFIP11, TGFA, TGFB1I1, TGFBR1, TGFBR2, TGIF1, TGM2, THADA, THRA, THRB, THY1, TIAM1,
TJP1, TJP2, TLE1, TLE2, TLN1, TLN2, TNC, TNFRSF10A, TNFRSF10B, TNFRSF1A, TNIK, TNK2, TNPO1, TNPO2, TNPO3, TNRC6B, TNS1, TNS3, TNS4, TOB1, TOLLIP, TONSL, TOP2A, TOP2B, TOPORS,
TP53, TP53BP2, TP53RK, TP63, TP73, TPPP, TRA2B, TRADD, TRAF2, TRAF3, TRAF6, TRAP1, TRERF1, TRIB1, TRIB3, TRIM2, TRIM21, TRIM22, TRIM24, TRIM25, TRIM27, TRIM28, TRIM29, TRIM32, TRIM33,
TRIM37, TRIM39, TRIM5, TRIM51, TRIM54, TRIM59, TRIM62, TRIM68, TRIM69, TRIM8, TRIO, TRIP10, TRIP12, TRIP4, TRIP6, TRO, TRPC3, TRPM7, TRPV1, TRPV4, TRPV5, TRRAP, TSC2, TSSK3, TTC1,
TTC27, TTC3, TTC5, TTI1, TTI2, TTK, TTN, TWIST1, TWIST2, TXNIP, TYK2, U2AF2, U2SURP, UBASH3A, UBASH3B, UBE4B, UBQLN2, UBR1, UBTF, UHRF1, UHRF2, ULK1, UNC119, UNC45A, UNKL,
UPF2, UPF3A, USF1, USF2, USP13, USP16, USP20, USP22, USP24, USP3, USP33, USP39, USP8, USP9X, UTP6, VAC14, VASP, VAV1, VAV2, VAV3, VCAM1, VDR, VPS51, VRK1, VRK2,
VWF, WAC, WAS, WASF1, WASF2, WASF3, WASL, WBP4, WDR1, WDR18, WDR26, WDR33, WDR35, WDR36, WDR37, WDR48, WDR5, WDR62, WDR77, WDR82, WDR83, WEE1, WIPF1, WIPI1, WNK4,
WRAP73, WT1, WWOX, WWP1, WWP2, WWTR1, XAB2, XBP1, XIAP, XPO1, XPO4, XPO5, XPO6, XPO7, XPOT, XRCC5, XRCC6, YAP1, YES1, YY1, ZAP70, ZBTB1, ZBTB16, ZBTB17, ZBTB2,
ZBTB20, ZBTB3, ZBTB32, ZBTB43, ZBTB6, ZBTB7A, ZBTB7B, ZBTB7C, ZBTB9, ZC3H7B, ZDHHC17, ZEB1, ZEB2, ZFC3H1, ZFHX3, ZFP57, ZFP91, ZFPM1, ZFPM2, ZFR, ZFYVE9, ZHX1, ZHX2, ZHX3, ZMIZ1,
ZMYND11, ZMYND8, ZNF10, ZNF106, ZNF133, ZNF135, ZNF140, ZNF143, ZNF148, ZNF165, ZNF184, ZNF197, ZNF2, ZNF212, ZNF219, ZNF224, ZNF226, ZNF227, ZNF24, ZNF274, ZNF281, ZNF318, ZNF326, ZNF33B, ZNF350,
ZNF354A, ZNF366, ZNF382, ZNF383, ZNF385A, ZNF398, ZNF41, ZNF420, ZNF423, ZNF440, ZNF443, ZNF45, ZNF451, ZNF483, ZNF496, ZNF512B, ZNF521, ZNF580, ZNF596, ZNF622, ZNF639, ZNF652, ZNF655, ZNF668, ZNF689,
ZNF7, ZNF74, ZNF746, ZNF775, ZNF8, ZNRF3, ZNRF4, ZRANB2, ZSWIM2, ZXDA, ZYX
